Gene set: LINC01967
Species: Homo sapiens
Database: Enrichr library lncHUB lncRNA Co-Expression
Set type: genes whose expression correlates most with the named gene across public RNA-seq samples
Resource: https://amp.pharm.mssm.edu/lnchub/

Genes (100):
ADAMTS20, AHNAK2, ALOX12B, ALOXE3, AMMECR1, ATP1B3, BICD2, BMAL2, BNC1, CDH3, CEACAM19, CERS3, CLCA2, COL17A1, DENND2C, DSC2, DSC3, DSG1, DSG3, DSP, DUSP7, FAT2, FBXO45, FHIP1A, FSCN1,
GJB2, GJB3, GJB5, GJB6, GSDMC, IFFO2, IL36RN, IPPK, ITGA6, IVL, JUP, KLK9, KRT14, KRT16, KRT3, KRT5, KRT6A, KRT6B, KRT6C, KRT72, KRT75, KRT76, LAD1, LTB4R, LTB4R2,
LYPD3, LYPD5, MAPK6, MICALL1, N4BP1, NECTIN1, NEU2, NIPAL4, NOD2, PARD6G, PCYT1A, PERP, PGLYRP3, PGLYRP4, PGM2, PKP1, PKP3, PLA2G4E, PLEKHG5, PRRG4, RAB10, RAET1L, RNASE10, SACK1A, SACK1B,
SACK1C, SACK1G, SACK1H, SAMD9, SDR9C7, SERPINB5, SFN, SLC10A6, SLC2A1, SLC38A2, SOWAHC, SOX15, SPRR1B, TENM2, THBD, TM4SF19, TM4SF19-DYNLT2B, TMEM154, TNS4, TP63, TRIM29, TRPV3, UBA6, ULBP2, ZNF750
